# arginine metabolic process

Organism: Mus musculus
Source: miEAA, miRPathDB GO Biological process mature

microRNAs (1):
mmu-miR-653-5p
